Gene set: mtor signaling pathway
Species: Homo sapiens
Database: Harmonizome dataset KEGG Pathways
Description: mTOR signaling pathway regulates cellular processes such as translation, ribosome biogenesis, cell growth and autophagy and is regulated or responds to growth factors, energy metabolites and/or levels of nutrients. (Pathway Ontology, PW_0000180)
Link: http://www.genome.jp/kegg/pathway/hsa/hsa04150.html
Set type: pathway
Association: protein-pathway associations from curated pathways
Measurement: association by literature curation

Genes (44):
- AKT1 (AKT serine/threonine kinase 1)
- AKT2 (AKT serine/threonine kinase 2)
- AKT3 (AKT serine/threonine kinase 3)
- BRAF (B-Raf proto-oncogene, serine/threonine kinase)
- CAB39 (calcium binding protein 39)
- DDIT4 (DNA damage inducible transcript 4)
- EIF4B (eukaryotic translation initiation factor 4B)
- EIF4EBP1 (eukaryotic translation initiation factor 4E binding protein 1)
- HIF1A (hypoxia inducible factor 1 subunit alpha)
- IGF1 (insulin like growth factor 1)
- INS (insulin)
- MAPK1 (mitogen-activated protein kinase 1)
- MAPK3 (mitogen-activated protein kinase 3)
- PDPK1 (3-phosphoinositide dependent protein kinase 1)
- PGF (placental growth factor)
- PIK3CA (phosphatidylinositol-4,5-bisphosphate 3-kinase catalytic subunit alpha)
- PIK3CB (phosphatidylinositol-4,5-bisphosphate 3-kinase catalytic subunit beta)
- PIK3CD (phosphatidylinositol-4,5-bisphosphate 3-kinase catalytic subunit delta)
- PIK3CG (phosphatidylinositol-4,5-bisphosphate 3-kinase catalytic subunit gamma)
- PIK3R1 (phosphoinositide-3-kinase regulatory subunit 1)
- PIK3R2 (phosphoinositide-3-kinase regulatory subunit 2)
- PIK3R3 (phosphoinositide-3-kinase regulatory subunit 3)
- PIK3R5 (phosphoinositide-3-kinase regulatory subunit 5)
- PRKAA1 (protein kinase AMP-activated catalytic subunit alpha 1)
- PRKAA2 (protein kinase AMP-activated catalytic subunit alpha 2)
- RHEB (Ras homolog, mTORC1 binding)
- RICTOR (RPTOR independent companion of MTOR complex 2)
- RPS6 (ribosomal protein S6)
- RPS6KA1 (ribosomal protein S6 kinase A1)
- RPS6KA2 (ribosomal protein S6 kinase A2)
- RPS6KA3 (ribosomal protein S6 kinase A3)
- RPS6KA6 (ribosomal protein S6 kinase A6)
- RPS6KB1 (ribosomal protein S6 kinase B1)
- RPS6KB2 (ribosomal protein S6 kinase B2)
- STK11 (serine/threonine kinase 11)
- TSC1 (TSC complex subunit 1)
- TSC2 (TSC complex subunit 2)
- ULK1 (unc-51 like autophagy activating kinase 1)
- ULK2 (unc-51 like autophagy activating kinase 2)
- ULK3 (unc-51 like kinase 3)
- VEGFA (vascular endothelial growth factor A)
- VEGFB (vascular endothelial growth factor B)
- VEGFC (vascular endothelial growth factor C)
- VEGFD (vascular endothelial growth factor D)
